Structure: ABprpppaa
Species: Caenorhabditis elegans
Database: WormBase anatomy annotations
Description: embryonic cell
Identifier: WBbt:0006552
Parent terms: is a embryonic cell

Genes expressed here (7):
- hcp-3 (Histone H3-like centromeric protein hcp-3): uncertain, WBPaper00005281
- hlh-2 (Helix-loop-helix protein hlh-2): WBPaper00002826
- elt-6 (Transcription factor elt-6): WBPaper00040986; WBPaper00004833
- ten-1 (EGF-like domain-containing protein;Teneurin-1;Tox-GHH domain-containing protein): WBPaper00025239
- nhr-2 (Nuclear hormone receptor family member nhr-2): uncertain, WBPaper00002779
- egl-18 (Putative transcription factor egl-18): WBPaper00004833
- cnd-1 (Neurogenic differentiation factor 1): WBPaper00004409

Genes expressed here: WBPaper00040986 (33):
B0310.2, C25D7.10, C50F7.5, cdc-5L, ceh-21, ceh-36, ceh-41, cep-1, dhhc-10, die-1, dpl-1, eef-1A.1, egl-27, eor-1, F21D5.9, fkh-4, gadr-1, hlh-3, irx-1, lin-1, lin-26, madf-10, moe-3, myrf-2, nfyb-1,
nob-1, pax-3, pbrm-1, saeg-2, sdz-28, sma-9, sup-37, swsn-7
